Organism: Macaca mulatta
Source: Gene Ontology annotations
Aspect: biological process
Evidence codes: IBA biological aspect of ancestor; IEA electronic annotation

Genes annotated directly (3):
- PDE10A (phosphodiesterase 10A): involved in, IBA
- PDE11A (phosphodiesterase 11A): involved in, IBA
- THBS1 (thrombospondin 1): involved in, IEA

GO term: negative regulation of receptor guanylyl cyclase signaling pathway
Any process that decreases the rate, frequency or extent of receptor guanylyl cyclase signaling pathway.
Identifier: GO:0010754
Synonyms: negative regulation of cGMP-mediated signalling
Parent terms: is a negative regulation of signal transduction
Regulates: negatively regulates receptor guanylyl cyclase signaling pathway
